OPHN1
Homo sapiens, Harmonizome dataset Pathway Commons Protein-Protein Interactions

oligophrenin 1. This gene encodes a Rho-GTPase-activating protein that promotes GTP hydrolysis of Rho subfamily members. Rho proteins are important mediators of intracellular signal transduction, which affects cell migration and cell morphogenesis. Mutations in this gene are responsible for OPHN1-related X-linked mental retardation with cerebellar hypoplasia and distinctive facial dysmorhphism. [provided by RefSeq, Jul 2008] (NCBI Entrez Gene Database, 4983)

Link: http://www.ncbi.nlm.nih.gov/gene/4983
Set type: interacting protein
Association: protein-protein associations from low-throughput or high-throughput protein-protein interaction data
Measurement: association by data aggregation

Genes (332):
ABCA1, ABCA9, ABCB1, ABRA, ACACA, ACACB, ACTC1, ADAMTS20, ADNP, AGK, AGPAT1, AHNAK, AHNAK2, AIFM2, AJAP1, ALPK3, ANLN, AP4B1, ARFGAP1, ARG1, ARID4B, ARID5B, ATM, ATP5F1C, ATP5PO,
ATP6V1D, BAHCC1, BICRA, BPTF, BRD10, BRWD1, BUB1, C4A, CACNA1G, CALCOCO2, CALD1, CAVIN3, CBFB, CCM2L, CDC26, CDC42, CDC42EP1, CDK5RAP2, CDV3, CENPV, CEP170, CEP55, CFAP91, CFL1, CHAF1B,
CKAP4, CLEC11A, CLSTN1, CNOT11, CNOT4, CNTN5, CPSF2, CROCC, CSF1, CSMD2, CTBP1, CTR9, CYBA, CYP2U1, DACT1, DDX24, DDX47, DDX51, DENND3, DENND6B, DHX58, DIP2B, DIRAS2, DNAH8, DNAJB12,
DPM1, DUSP15, DYNC1LI1, DYNLRB1, EHHADH, ELFN1, EP400, EPC1, ERBIN, ERP44, ETV3, ETV6, EXOSC1, FAF2, FAM117B, FANCM, FASTKD1, FERMT3, FLNA, FN1, FOSL2, FOXC2, FRMD6, FRMPD4, FZD10,
FZR1, GABRR1, GEMIN5, GFPT1, GPR158, GSK3B, GTF3C4, H1-1, H2AC4, H2AZ1, H2BC14, H3-3A, HADHB, HCFC2, HIRA, HK1, HNRNPC, HOXA10, HOXB5, HSD17B4, HSPB1, IGF2BP2, IL16, IL1B, IMMT,
INSM1, ITGAL, JUN, KALRN, KANK2, KARS1, KCNG3, KIAA0319, KIF12, KIF20B, KLF10, KMT2A, LBX2, LCN12, LGALS1, LGALS7B, LIMS1, LOX, LRP1B, LUZP1, MAGEB10, MAGI1, MAP1A, MAP3K1, MAP3K5,
MAP3K7, MAP7D1, MAST4, MATN4, MAX, MCF2L2, MCM4, MCTP2, MED12L, MFHAS1, MIB1, MIDEAS, MRGBP, MRPL14, MRTFA, MTRF1, MUC3A, MUC5AC, MYC, MYO18A, MYO1D, NAIP, NAV3, NCOR1, NCOR2,
NFIL3, NOMO2, NPC1L1, NPR1, NPTX2, NRDC, NUP98, OBSCN, OTUD4, PADI2, PALD1, PCBP2, PDHA2, PDLIM4, PDS5B, PFDN2, PGD, PHF20, PHF6, PITX2, PKM, PLA2G4A, PLEKHH1, PLOD2, PML,
POLG, POLR3A, POP4, PPA2, PPIP5K2, PPP2R3B, PREX2, PRG4, PRKAR1B, PRR11, PRRC2A, PSMA3, PSMC1, PSMD2, PTBP1, QPCTL, RAB11FIP5, RAC1, RAC2, RAC3, RAD50, RAG1, RALGAPA1, RBFA, RBFOX2,
RBM10, RBM39, RFX7, RHOA, RHOB, RHOBTB1, RHOBTB2, RHOC, RHOD, RHOF, RHOG, RHOH, RHOJ, RHOQ, RHOT1, RHOT2, RHOU, RHOV, RIMS2, RPL26L1, RPP30, RPRD2, RPS16, RPS2, RPS21,
RPS27L, RRM1, RRP1B, RUNX1, RUNX2, SACS, SAMD9L, SBNO2, SDF4, SDHA, SEC11C, SERPINH1, SETX, SGO2, SH3RF1, SHANK2, SHE, SIPA1L3, SLC25A10, SMARCA5, SMC6, SMTN, SMYD4, SNRPD2, SNRPF,
SNX19, SPATA31H1, SQOR, ST6GALNAC6, SUCLG1, SUCLG2, SYNE1, TAF2, TBL2, TDG, TENM2, TEX2, TMEM131L, TMPRSS11A, TNFRSF18, TNPO1, TNR, TNS2, TPH1, TPP1, TRABD2A, TRAK1, TRAP1, TRPM1, TRRAP,
TUBA4A, TUBB3, TUBB6, TUFM, TXN, UBA1, UBA52, UBTF, UQCRFS1, USP10, USP36, USP48, VAV1, VAV2, VAV3, WDFY3, WIPF1, XKRX, XYLT1, YAF2, ZBTB18, ZBTB40, ZC3H18, ZC3H7B, ZFHX3,
ZNF106, ZNF354B, ZNF541, ZNF586, ZNF703, ZNF740, ZZEF1
